Gene list: SERBP1
Species: Homo sapiens
Database: Enrichr library huMAP
Set type: proteins that physically interact with the named protein or belong to its complex
Resource: http://proteincomplexes.org/

Genes (48):
- CCDC124 (coiled-coil domain containing 124)
- DDX47 (DEAD-box helicase 47)
- DHX29 (DExH-box helicase 29)
- EIF1AX (eukaryotic translation initiation factor 1A X-linked)
- G3BP1 (G3BP stress granule assembly factor 1)
- HNRNPU (heterogeneous nuclear ribonucleoprotein U)
- MPG (N-methylpurine DNA glycosylase)
- NPM1 (nucleophosmin 1)
- NPM3 (nucleophosmin/nucleoplasmin 3)
- RACK1 (receptor for activated C kinase 1)
- RPL10 (ribosomal protein L10)
- RPL10A (ribosomal protein L10a)
- RPL13 (ribosomal protein L13)
- RPL14 (ribosomal protein L14)
- RPL18 (ribosomal protein L18)
- RPL18A (ribosomal protein L18a)
- RPL21 (ribosomal protein L21)
- RPL23 (ribosomal protein L23)
- RPL24 (ribosomal protein L24)
- RPL27 (ribosomal protein L27)
- RPL27A (ribosomal protein L27a)
- RPL3 (ribosomal protein L3)
- RPL30 (ribosomal protein L30)
- RPL35 (ribosomal protein L35)
- RPL36 (ribosomal protein L36)
- RPL4 (ribosomal protein L4)
- RPL6 (ribosomal protein L6)
- RPL7A (ribosomal protein L7a)
- RPL9 (ribosomal protein L9)
- RPLP0 (ribosomal protein lateral stalk subunit P0)
- RPS13 (ribosomal protein S13)
- RPS14 (ribosomal protein S14)
- RPS15A (ribosomal protein S15a)
- RPS16 (ribosomal protein S16)
- RPS18 (ribosomal protein S18)
- RPS19 (ribosomal protein S19)
- RPS20 (ribosomal protein S20)
- RPS23 (ribosomal protein S23)
- RPS25 (ribosomal protein S25)
- RPS3 (ribosomal protein S3)
- RPS3A (ribosomal protein S3A)
- RPS4X (ribosomal protein S4 X-linked)
- RPS6 (ribosomal protein S6)
- RPS8 (ribosomal protein S8)
- RPS9 (ribosomal protein S9)
- RTCB (RNA 2',3'-cyclic phosphate and 5'-OH ligase)
- SKIC3 (SKI3 subunit of superkiller complex)
- ZNF622 (zinc finger protein 622)
